Organism: Homo sapiens
Source: miEAA, miRWalk Pathways mature

microRNAs (24):
hsa-let-7b-5p, hsa-miR-106b-5p, hsa-miR-130b-3p, hsa-miR-141-3p, hsa-miR-142-3p, hsa-miR-149-5p, hsa-miR-17-5p, hsa-miR-182-5p, hsa-miR-186-5p, hsa-miR-21-5p, hsa-miR-24-3p, hsa-miR-26b-5p, hsa-miR-30c-5p, hsa-miR-324-5p, hsa-miR-335-5p, hsa-miR-33a-5p, hsa-miR-340-5p, hsa-miR-454-3p, hsa-miR-484, hsa-miR-494-3p, hsa-miR-532-3p, hsa-miR-590-3p, hsa-miR-93-5p, hsa-miR-941

microRNA set: hsa04710 Circadian rhythm mammal
